Organism: Homo sapiens
Source: miEAA, miRTarBase mature

microRNAs (1):
hsa-miR-26b-5p

microRNA set: PRR14
